Gene list: MP:0006009 abnormal neuronal migration
Species: Mus musculus
Database: Enrichr library MGI Mammalian Phenotype 2017
Set type: genes associated with a phenotype

Genes (76):
Egr2, Pip5k1c, TP53BP2, Reln, Celsr3, Cckar, Top2b, Gfra3, Gli3, Pex7, Crmp1, Apaf1, B4gat1, Plxnb2, Cdkn2c, Cdkn1b, Robo1, Fgf2, Plaur, Ywhae, Olig3, Unc5d, Fbxo41, Myh10, Apc2,
Mdga1, Pitx2, Kat6b, Drd1, Nrp2, Sim1, Psen1, Trio, Ntrk2, Fbxo45, Zbtb18, Flrt2, Plxnc1, Olig2, Efna5, Tuba1a, Mboat7, Fktn, Lmnb1, Lrp8, Map3k12, Fezf1, Drd2, Arx, Mapk8ip3,
Neurog2, Ccdc88a, Dgcr8, Dab1, Arfgef2, Cntnap2, Lhx6, Lhx5, Pafah1b1, Sema3f, Sdccag8, Kif2a, Nde1, Vegfa, Plxna2, Pomk, Lmnb2, Adgrg1, Itga6, Sox1, Ywhaz, Wdfy3, Unc5c, Nrp1, Pomgnt2,
Pak4
